PMC7523182-Table 2.XLSX-Glucose Metabolism pathways-GSK3B GSK3B
Homo sapiens, Enrichr library Rummagene kinases

Study: PMC7523182
Set type: gene sets mined from supplementary tables of open-access papers
Resource: https://rummagene.com/

Genes (17):
ADCY5, ADRA2A, C1QTNF2, CALR, CREBL2, DUSP12, GCG, GCK, HK2, LEP, PFKP, SIK1, SLC5A3, SPCS3, TIGAR, TSC1, UCP2
